RUNX2 22187159 ChIP-Seq PCA Human
Homo sapiens, Enrichr library ChEA 2022

Study: PMID:22187159
Set type: target genes near binding peaks of a transcription factor in ChIP experiments
Resource: https://maayanlab.cloud/chea3/

Genes (2722):
SNAPC3, RBMX, ATF7IP2, FBXO4, VSIG10, IRS4, ZNF609, HTR1F, FGF18, CAT, SLC6A2, CANT1, NME4, APEX2, MRPL10, CXCR4, GORAB, PCTP, MRPL46, EBF2, CD99L2, HSBP1, TLE1, GPR176, LMBR1L,
ODF2L, ADCK1, OR11H6, ARHGEF3, ROPN1, DDX18, MAPK4, ASAP1, RFX8, ZNF524, PABPC4, XAGE5, SMARCA1, AP3M2, TRIM22, DNASE1, PRSS41, PJA2, CTSB, NUDT3, F7, PLGLB1, XKR9, RSF1, FBXO9,
KCTD12, PARP12, HMX1, SUCLG2, SLCO1B1, ADRA2C, IRF8, PLK2, TAF8, GLRB, TNFAIP3, JAG1, ARPC3, BSX, DOCK6, SLC11A2, ERGIC1, ZNF615, CAPZA2, LYPLAL1, RAD23B, RGMA, SPANXA2, OR5V1, FAM135A,
PCNP, ETV7, SERGEF, HEATR6, GFRA1, GREB1L, ZNF143, CHRAC1, RAP2C, MAPK8, ZNF516, KLK5, GLI2, PYDC2, KSR2, TP53I11, IFNGR1, LIFR, SCUBE3, MKX, LCORL, RNF144A, SPOCD1, CTNNBL1, RYBP,
FGF14, HECA, RIMS4, FER1L6, HGFAC, ZFP92, KATNAL2, NOAZFP, HLA-E, BIRC7, SEMA4F, RYK, MAPRE2, KLK4, STAT4, HELLS, TRIP13, NRXN1, SOX3, PLCB1, CHM, NCALD, RNF150, DCLK1, APOH,
MNX1, STT3B, DCUN1D4, SMAP1, AQP9, AEBP2, SVIP, TXNDC5, USH2A, RSL24D1, ITIH4, ABAT, LAMC1, ZNF680, ZNF420, ALCAM, DPP10, USP38, CLSTN2, LGSN, MIA3, TLL2, ZDHHC7, IQSEC1, LRRC40,
TBL1X, ERI1, TGFBR2, PDLIM3, DLC1, FOXI1, OR10C1, LEUTX, TIPARP, COX10, LNX2, DENND1A, IL22RA2, SGK1, LMO7, HSDL1, BPY2B, ZNF595, PDE11A, ABTB2, PSCA, COL22A1, GGTA1, ATP7B, MIXL1,
ASB1, A4GALT, SORCS2, ATP2C1, MFHAS1, TRPA1, XPR1, CHRFAM7A, EPS15, SBNO2, LRIG3, SLC36A2, SLC38A2, DSCAM, ADAM7, LCE4A, DCAF8L1, NFAM1, RTN1, GRIA3, TBXAS1, KLB, RLIM, TFDP2, KLHDC7A,
IL20RA, CEACAM8, BRMS1L, CDH9, DHX15, AKAP9, WSB1, BDH1, CAMK1D, ADAM23, NT5M, TSGA13, FGG, DUSP10, GRB2, DRD1, REN, CDK8, TRERF1, BBS5, SERTAD2, RELN, PDE3B, EPB41L4B, SPAG16,
L3MBTL4, BTBD3, LDLRAD2, MTUS2, EIF3M, F9, GATA6, MED17, SIRAL1, MYOM3, BMPR2, HERC6, ECSCR, DONSON, DNAH17, TNFRSF10A, GBA2, KLF2, GRIP2, NT5C1B, PNN, TOX3, ETV1, FFAR3, SH3BP2,
ZNF19, CARD6, ALG13, CCNG2, FOXJ2, PPM1K, FIGN, USP36, ELFN1, SNX31, CCDC25, IRS2, ADPGK, PASD1, ANO1, TNRC6B, CDH11, B4GALNT3, ZC3H11A, NXN, CYTH1, PCDH20, GAK, FSTL1, PCDH10,
RASL11B, PAPLN, DPF1, IGF2BP1, CENPW, ENPP4, CBLN4, FBXO36, CLN8, ABCC8, ABCC1, G0S2, RIMS1, NUAK1, ITGA9, STXBP6, EPHA4, EPB41L5, YEATS4, ARSJ, NFATC2, ZAP70, CELF4, SRC, TSTD1,
DNAH10, SPATA13, ACSS1, RFX3, CCIN, LARP6, EPHB6, COL28A1, EEF1D, LRP2BP, ST8SIA1, SLC6A3, SSC5D, CREB3, EXOC4, JPH3, EPB41, SLC28A3, SACK1H, STAM2, CDC42, RNF215, TMPRSS11F, OPN5, DCLK2,
ROBO1, ZNF510, CWH43, HACL1, LRP1B, TRPC1, FZD1, PCLO, MEF2A, FOXE1, TOM1L2, GBP6, OPRK1, LHX3, CDCP2, NUDT10, SRMS, TSTD2, MEX3B, TUBG1, ASB18, LRRC37A2, CADM1, CLIC4, HSD3B1,
SLC41A3, NUP205, IFNAR1, RASGRP3, ANK2, FAM20C, KIAA1210, YPEL5, CAPN13, KHDRBS3, FYN, TIAM2, RGS18, PIGY, WNT10A, PCDH19, RASEF, GLCCI1, VOPP1, SEL1L3, RAPGEF5, MMGT1, ADCY7, LATS2, AKAP8,
SSH2, PPIAL4C, SUCLA2, TMEM164, CDCA2, SLC20A1, ATF1, AWAT2, SCAMP1, PTPN18, BAG3, OTOP1, FBXW7, GPR141, SLTM, GNAO1, SDS, NSMCE4A, VTCN1, CHST11, POU5F1B, HCCS, LAMA2, RNF2, ZNF704,
CLASP1, PPM1H, EIF4G3, ASCC3, CARD8, RPSA2, SLC46A2, SPATA18, RBM33, KLRD1, CXCR2, LRRC4C, SLC38A8, DNAJC1, MND1, RNF168, CCDC54, COL21A1, DPY19L2, P2RY1, IL1R2, ATG4B, RALGAPA2, RFTN2, ACTRT1,
COQ7, EFHB, AZIN1, NUDCD3, GNAQ, POU3F1, HIPK2, COL9A3, SCRN3, TEX11, SLC9A8, LUZP2, KDM5B, CEP350, GYPC, DTL, TBCEL, TLR3, RGPD5, PXDN, NDUFB1, GEN1, PODXL, CLEC4F, RPS24,
HNF1B, MARVELD3, SHB, TAS1R2, PNMA1, PAX3, CLIP4, ENOX2, CBR4, HS3ST3A1, GK2, WDR11, XPA, ZC3H12B, IYD, VEGFC, ITLN2, BBS9, CBX4, TRIB1, TGFBR3, ARHGAP27, TRPC5, ANKRD46, KCNJ2,
ZBTB46, ZNF251, GOLGA5, PRR5L, CACNA2D3, GGTLC1, TNS1, TMEM59, ARSB, PLAC1, SOX9, GSR, GRB10, LMO1, CSNK1E, NOL10, PPP3CC, TSPAN9, STK17B, RDH14, SLAMF1, ABRA, SLC6A6, CALN1, EHF,
SMOC2, ITM2C, SPARC, SENP1, SAMSN1, FBXO6, MS4A5, IL1RAPL2, EVC2, PLSCR1, SNCA, FOXQ1, CYP4A22, LRRTM4, ADPRHL1, ZCCHC4, RAP2A, FN1, DENND3, SLC22A2, EMX2, PTCH1, RXRG, OGT, OPRM1,
LAMA1, CLDN17, ZCWPW2, DHCR7, SNX30, CAPN8, MAT2B, ENPEP, CDO1, HRH2, TEC, UBE2NL, SOD3, GABRA5, B4GALT3, TC2N, ZBTB9, STMN2, ATP6V1G3, OSGIN1, TMEM45B, PTPN1, MC4R, GATA3, ZNF703,
ABHD6, PSG11, FAM133A, SPINK2, DIO3, OTOS, SF3A1, NRF1, STXBP5, PTPRD, DAPK1, SOS1, ACBD6, TMEM169, SRPRB, FAM76B, ANKRD33B, PABPC4L, INSIG2, TMEM106B, DPYSL2, CCT8L2, PCID2, STOML3, HAAO,
FBXO3, PDSS2, LRIG1, LLPH, TCP11, SOX6, BARHL2, BNIP3, DNAJB4, PSPC1, PKIA, CCDC28A, AMBP, TTLL4, F13A1, YTHDC2, SNRPF, ALPP, ZFAND6, CRY1, TGM5, SUMF1, MKRN3, GPR101, RNF34,
STXBP5L, PTPRG, ZBTB16, COG2, OPLAH, CLIC6, IGSF5, TMPRSS2, EPHA5, WNT4, PLEKHO2, GALNTL6, MN1, NDRG1, OR5AK2, RP2, NBPF3, GRAMD4, ZFPM2, PAGE1, HSF2, FAM110A, STARD8, MS4A4A, SHISA6,
HPS3, CYP7A1, GSTM3, POC1B, NOC3L, CDYL, KLHL29, HEATR5A, RAB7A, GLI3, SSTR4, CYB5D2, RANBP10, DGKG, ACMSD, ADRB1, BLK, DNAJC3, IGF2R, PRKX, NCAM1, DDX1, IFT88, NNAT, TFAP2C,
ZNF148, MBP, PPP1R2, DIP2C, FHDC1, SDK2, SLC5A7, THBS2, PAK3, ATXN1, NEO1, LECT2, SERPINA5, MSX1, LRRC28, SIGLEC14, MTUS1, IL1R1, RBM25, PRICKLE1, FRY, MYLK, IDH3G, ANKRD30B, ACSL6,
CORO2B, ZNF569, ANXA5, SLCO2B1, AMPD3, IQSEC2, CALR3, ICMT, PPIA, UBE2J1, ZNF787, ACSL3, LANCL3, LOXL2, APOL3, DDX53, CTNND2, FGF3, VAX1, SYT2, SIX1, PRR3, IVD, ZNF267, MYO3B,
LOXL1, BMP6, EDNRA, WNT3, SLC6A15, LMO2, BCL6, SLC38A1, RAPGEF2, SOX11, SIN3B, CALB2, DCT, OR4D9, KCTD19, SOCS6, AFF3, TCF12, POU4F2, GOT1, NIPAL1, FGD4, TRAM2, ZNF618, G2E3,
ITGB1BP1, HSD11B1, AMY1C, OSBPL7, SDC1, SOAT1, QDPR, TNP1, SH2B2, ZNF385B, GLIS3, NRN1, CD93, FANCC, TNFRSF10D, OSTM1, MTHFD1L, TSSK1B, EGFL7, GSDMD, KIF4A, CRTC3, GRM1, TMEM59L, SRGAP3,
SERPINE2, CNTNAP5, CCNI, EXOC6B, SVOPL, SOD1, SRI, LTV1, ZNF121, CFAP184, CADM2, DKK2, PKHD1, CDH13, CUL9, DIAPH3, DOCK5, NFIB, RCHY1, PYCR2, POLD4, SLC46A3, SH2D4A, HAS2, GPD2,
COL6A6, DNASE2, MCM3, ELAVL4, RAMP3, SLCO4C1, ASTN1, AKAP14, ABCD3, RASL10B, SPACA1, LRFN5, POLN, NT5C1A, TAOK3, KLK9, SLC10A2, PAPSS2, IGFBP7, CASK, MTSS1, ITSN1, NHSL2, ITGB1, LGALS3BP,
VCAN, KCNK5, F3, PPP1R9A, CLCN3, CDK20, VANGL1, FBXO16, GDF1, SLC29A1, KLF17, CYP8B1, PTCHD1, EXOC8, FZD8, CXCL12, MARCKS, EDEM1, CALM1, ZNF573, SPIN1, SLIT2, SPAG17, DMBT1, TMIGD2,
WDR25, NR3C2, CD14, ISX, KLHL8, ZC3H3, MRPS9, TFCP2L1, TECRL, SRBD1, LPCAT1, MED20, RPA3, DGKH, SFXN2, ARHGEF12, ZP4, SHH, CNN3, MCTP2, CPAP, TMEM163, GLT1D1, FOXD2, ACAP2,
EXOC5, MAST4, PHKB, TARDBP, GADD45GIP1, GLYATL2, LFNG, GOLPH3, SLC44A2, CCNJ, KCNIP4, MED13L, DNER, ARL4C, FAM156A, DNAL1, ZNRF3, MID1IP1, SLC25A43, PLCL2, ARHGAP11B, UGT1A8, SLC35F3, SHROOM2, WWC3,
CTNNB1, TMEM154, ID2, BASP1, LARP4B, LRP12, PRKCD, THADA, VRK1, GNAL, CCL24, PAPSS1, PHC1, ZHX2, PTK2B, SESTD1, STARD3NL, CD38, FBXO47, TP53BP2, ARHGEF18, DUSP5, KIF14, RARB, RGS4,
PRKCE, SST, NTRK2, UCN3, CEP192, SBNO1, MCF2L, LHFPL1, CSRNP2, RUNDC3A, CYP27C1, GPR32, SLIT3, FAM149A, PLEKHJ1, OR8S1, SPTY2D1, PCDH17, AHRR, KIT, PSMF1, RIN2, IL20RB, SSBP3, FAT1,
RCOR2, PDP1, DYNLRB2, ADRA1A, HELT, HTN3, CHRDL1, GOLGA6B, ZMAT3, CBFA2T2, MID1, MACROD2, ARHGEF9, SULT1C3, HTR2C, MAP9, RERG, TMEM132C, RPA4, TEAD4, ACTN1, SLC15A4, ZNF138, FAM47B, TET3,
TSPAN2, ZNF239, TMTC3, TPCN2, IL33R, GFM1, GOLGA8A, SULT1C4, PIWIL1, TTC27, GUCY2D, MAGEC1, GPAM, DYSF, CEP135, ADAM22, RNASE12, ANGPTL2, SLC12A7, GATA5, ADAMTSL1, FBXO31, GOLGA6L9, CENPE, DMRTB1,
DIS3L2, HIBCH, ZNF461, RCE1, PPOX, EIF3H, UNC5A, ALDH2, TBX18, GPR148, STAB2, ZNF283, CHRNA9, WDR13, RFXAP, TMEM200A, YTHDF3, PFKP, MX2, RHOB, SEMA3D, NDUFA10, LAMB3, EN1, SPATS2L,
CSNK1A1L, EPHB1, TUBGCP3, ABCB10, CTTN, FUBP1, RPRM, OR4X1, NIPAL2, FBXO15, OPTN, CNGA3, TACR3, UGGT1, NUAK2, MGAT5, ECHDC2, FAM110B, KANK2, SPRY4, RAN, ATP10D, FADD, PAQR8, NCEH1,
PACSIN3, GRID2, PPP2R2D, GPC4, SIN3A, HUS1B, NT5E, MECP2, FAM53A, FNDC3B, DTNA, AGPAT5, CAMSAP1, DRD5, DLL1, CPEB2, TNPO1, GSN, CLK4, MFAP3, KIF5C, TMEM47, NFASC, PRDM10, CDK14,
SNX25, SPRY2, GALNT14, RALA, NKX6-2, BTBD9, TMEM74, MYH10, PTK2, SYNE2, GSG1L, MOG, NMBR, PLXNA2, SEMG1, UBE2H, EDA, CAPG, GPR82, CDC42EP3, IGF1R, CTNNA2, INO80D, RIT2, NAF1,
SNX14, WDFY4, DEFA4, KCNV1, DUSP28, DIP2B, ELAVL3, SNRNP48, LRRFIP1, KIF21A, TTC23L, DNAJB6, FJX1, RUMY2, CBLB, ZCCHC7, TLN2, RAMP1, MAL2, PTGER4, SLC9A5, ASXL3, RHOBTB2, LPIN1, ZNF275,
TRIAP1, CAND1, ZNF462, CEP72, TSPAN8, SEPSECS, UST, ANGPTL1, BMP3, GIMAP6, NDST1, CNOT6, EIF3B, BRAP, FDX1, USP10, ASAH1, RGS6, CASZ1, AADAT, MAP4K3, TP53TG3B, B9D1, THNSL1, ZNF469,
PRR18, SYCP1, GSTZ1, PARD3B, CAMKK2, LRRFIP2, KLF4, STARD4, DEFB116, HDDC2, MTX3, LRRC17, KCTD8, RPL21, GPR52, ATIC, SALL1, RNF141, CMAS, VIPR1, ETS1, NMD3, DEFB126, PCGF3, APOD,
NOSTRIN, NFIA, KLF14, ATF2, DCAF4L2, LPAR1, OSBPL5, CDKL5, ELP3, TBC1D8B, PGM2, PRKCQ, MOXD1, TNFRSF21, RGN, PRKAG3, NMS, LAMA4, ADD2, EPHX2, GRB14, OMA1, TBX3, GREM2, DGKK,
DSPP, XAGE3, UNC93B1, ZNF281, CYTH3, REG1A, RGS12, GTF3C5, SYTL4, KCNT1, KCNK16, ACCSL, FAM184A, OPRD1, PLOD2, CLCN4, MUSK, RCN2, PGPEP1, MUC6, ASXL2, SMG6, KIF20B, GPHB5, AUTS2,
DNM1L, TEX15, RIMBP2, ANKMY1, CD83, HPSE, TANK, SLC6A17, TRMT61B, POGK, TDRD6, SP9, GOLGA6L1, RS1, OSBPL10, VWA3B, CNPY1, NDUFA5, HCG22, DAG1, RCOR3, MTX2, HHLA2, TRAPPC9, KCNK10,
TAF2, MCHR2, PIK3CG, PCDH7, KBTBD12, BMP4, ZIC3, ANO7, PECAM1, ATF7IP, ATXN3L, FRG1, ANXA2, MON2, DLG5, PLEKHG4B, CAPN6, ANGPTL5, ANKRD50, MRPS28, PSMC4, PREX1, SLC22A3, TMEM202, NWD1,
FGF9, AARSD1, CTPS2, CCDC63, BFSP1, DNAH8, RAB20, KCNH1, LHX1, PAG1, IRX1, CSF2, RXFP1, SRGAP1, PKNOX1, KBTBD11, GAL, SNX29, PTH2R, WDR27, MUC5B, TPD52, FAM13A, PPARG, SEC24B,
IPCEF1, TMEM109, CD28, ROR1, CLEC3B, TMCO5A, MATN1, HTR4, NPAS3, NPPC, POMC, TLE4, AIPL1, CDH18, THOC1, NDUFS5, RND3, STAP2, PHF6, PELP1, ANKS1B, ATP8A2, MRGPRG, TRAF6, GRPR,
AASDH, SH3PXD2B, ATG4C, CCDC14, NTF3, STAC3, KCNAB1, ITGA6, TPO, BACE1, CHD2, KDM5A, VPS13B, THSD1, TPRG1, SRRM4, HOXD3, HHIP, GPR143, GPA33, KIF2B, PREP, GRIN2C, SDK1, ERAL1,
CNKSR3, NR3C1, RAB11A, BCL2L14, NAA11, CYP2J2, ZDHHC20, MRPS35, TYW1, SLC39A1, DBX2, YAF2, SIL1, TRH, SCOC, NOP58, ADI1, CYP1B1, ELF1, MRPS27, KRTAP10-12, ANKRD55, MRPL21, ACTG2, ZC3H18,
NHLH2, DRC12, SNX7, LRBA, ADAMTSL2, UBL3, LAG3, KCNN3, SPOCK1, ZFYVE28, RAP1GAP2, DLG1, SF3A3, SLC14A1, ZNF644, PLD6, PRSS1, ACBD3, BCOR, FBXL18, CTDSPL2, SH2D4B, ITPK1, PRMT6, PARVG,
COLEC10, PCSK5, MAGEF1, RBMS1, NRP1, LONRF3, TRIO, ALDH8A1, CD101, PLS3, RBM24, CLIC2, SPATA6, NRXN3, GRIP1, WASF3, TYW3, CTDSPL, KLHL6, ESR1, ABCA4, VPS13D, HAT1, CLVS1, HSF2BP,
BOC, STK31, SOX4, PRRG4, PSD3, COBL, EGFR, ANXA6, SLC14A2, SATB1, FKBP5, BHLHE41, MAGEB18, EIF4EBP2, SLC4A7, LIPC, LGALS14, ST8SIA2, RANBP17, RASGRP1, DPH5, FBXL12, TFF3, GHR, PDE9A,
PRAMEF19, PPP1R12B, KRT72, EXT1, DUSP6, TEKT5, ANKH, LMTK2, DACH2, TSC22D2, GRM5, SGCG, GABRA4, MPPE1, PTHLH, KCNA5, TMC7, GAB2, PUS7, TLR9, EFNB1, DPYSL3, STK39, SORBS1, PGRMC2,
OR7A17, OSR1, UBR2, AGT, GJA3, TLR6, ACVR1, RXFP2, ZZZ3, HDAC9, RBM4, HTR3B, NELL2, CCT6B, JARID2, SRD5A2, SERPINA7, NPHP4, ROCK2, FAM181B, LGALS13, PTPN13, OR6X1, DST, TXNDC9,
USP46, ABCE1, OXGR1, CDHR3, KRT40, PSEN2, EHD1, ANK3, DAOA, RPN1, SPG21, IRF4, ERC1, SEC14L3, FAM185A, KLHL20, LRP1, SLC35F1, WDR1, DEFB1, CTNNBIP1, EIF4E, CLC, ESM1, CDH7,
ATOH1, PLD5, MCC, CCDC27, CAMK2D, ERICH1, NKAIN2, PAF1, DACT2, FABP2, CPXCR1, EVL, CITED2, RAB24, STRBP, FNBP1, HELQ, TBK1, CCDC91, IQGAP3, MBIP, KIF4B, BAZ1B, KDM4C, UBE2V2,
NKD2, DTWD2, PCDH11X, SLC37A2, SLC25A29, HAUS3, NXPH2, VPS26A, RNASEH2B, PDZRN3, LAMC2, USP24, MAD1L1, TMPRSS4, ZNF236, TNFRSF10B, CHRNE, PKIG, GALC, DPYSL5, GALNT7, ATP8A1, PDS5B, RASA2, SCYL3,
GNAI1, ABCF1, COL12A1, SOX14, CPXM2, AFG3L2, SH3D19, SCARA3, CCDC66, MRPS18C, ENO1, PJA1, PTPRN2, OPTC, REV1, KRTAP5-5, FZD10, DIRAS2, DDB1, NAT10, A2M, MAOA, RNF144B, PSG6, RAB2A,
ATXN7, UBE3B, LRRK2, DCP1B, TLK1, ATOH8, ZXDA, SEC61A1, RELL1, WWOX, FOXD4L1, SMAD1, SCRT1, FOXD1, OR11H4, CCDC158, PITPNA, SPATA17, ANAPC5, KLK6, PHEX, MBL2, PRICKLE3, PAPOLA, DCTD,
VEGFA, NBPF14, ZNF517, TIMM8A, ENPP7, PIK3CA, COX6C, KLF7, ARHGAP26, NAB1, ITGA11, ARFGEF2, CHRNA2, ZNF630, SLC16A14, B3GAT1, GLYATL1, GRIK1, PRKAA2, ZMYM2, CD1D, SLC25A12, DRAM1, CEBPB, TTL,
BTG1, PGBD5, SUN1, CPLX1, S100PBP, NEK1, EDN3, CKS2, TJP1, ACSM3, POU4F1, SLC2A9, RFC3, ESD, SARS2, ESRRG, PTPRK, ZNF485, CHST12, ZNF804A, ENDOG, PNMA2, BEND5, ZCCHC14, MYSM1,
TSGA10, SCNN1G, OLFM1, NUDT7, RERE, ABCB5, ALG10B, PITPNM3, SLC5A5, LIMD1, ARFGAP3, SHOX2, VRK2, FOXL1, INPP5D, ABLIM2, GMDS, YWHAZ, PHF2, LSM14A, ENC1, RNF216, TSHB, SPIN4, MAN2B2,
CWC22, CDH4, KLRB1, NEK7, TFAP2B, EFR3A, DOCK9, ALOX5AP, TGM3, RFX6, HHIPL1, EPHA6, AMELX, UBE2E1, CDC5L, NPTX2, DDX11, MFF, PCDH18, DOCK8, TRIL, IRF7, SRFBP1, SSTR2, FSTL4,
LIMS1, DSCAML1, COL5A2, NDUFS4, SRRM2, LPCAT4, PLEKHG7, MTA3, SPRY1, PLAC8L1, SLAMF6, ANKRD6, FOSL2, PIP5K1A, ALK, PPP2R3A, LHX5, IQCK, NTNG1, B3GNT7, ZNF880, SYT12, KDR, ZNF608, ARL5B,
DIS3L, HK2, TNFSF14, COL4A5, ZNF607, DFFB, MBD2, MYO5B, CATSPER2, SPRY3, TPPP, S100A9, FAM47A, ELF2, F11, TRIM42, SRPK3, ZNF766, ARHGAP20, TXNDC17, TMEM72, NGEF, SLC7A3, PCMTD1, KCNE1,
RAP2B, AGR2, SAMD5, ZBTB20, MMADHC, NHS, MTM1, MPHOSPH8, FMN2, LCLAT1, MUC1, SYCP2, SEMA3F, DMTF1, DLGAP2, ABCA12, CHRNB4, SH3TC1, ST8SIA5, PDE8B, CMPK2, ST18, TBPL2, NYX, UQCRH,
ATP6V1E2, LAPTM4A, GPR20, WDR5, VAMP3, SP100, LZTS1, SLC7A13, RSPO4, SLC2A12, SERPINA1, GPC6, OSR2, GYS2, MT3, IRF2BP2, IRX3, NUDT11, MAGI1, ARFGAP2, TUBA1C, ASAH2, STK10, NPFFR1, AMFR,
RAB27A, ORM1, CTSC, USP49, DIAPH2, CARD11, NAP1L1, TCERG1L, LOXHD1, ACAA1, PDC, DTYMK, COX7B2, CBLN2, CDH5, CHURC1, IL13RA2, TIMM22, C1QTNF9B, GPX2, EFNA5, CD9, MYT1L, RUNX1, DLG2,
USP12, CRISP3, FNBP1L, IL15, SEMA5A, TMEM167A, HTRA3, SLC15A1, PTGIS, SLC25A36, BCAP31, SP110, SAMD4A, VAV3, IRS1, UNC5D, PAH, AGBL1, PLCB4, ZWINT, SFRP2, TRIM39, RXRA, NUS1, CDH20,
CA8, RGS20, PSMB6, DNAJC27, ANKDD1A, JUN, FGGY, SENP7, XRN1, FBXL2, GABRG3, CDC7, TFCP2, MOCS3, TOM1L1, FCHO1, GNAS, MAGEB2, SIPA1L3, BBS10, MAGEC3, GATA1, HIC2, ABCA1, DCHS2,
TTPAL, LARS2, HDLBP, SEZ6L, KLHL36, MUC4, PXN, FGD2, FAM8A1, ZBTB47, TMX3, PREX2, GPC5, ACTL7B, SAMD12, GCC2, DEFB128, MPP4, ABCG1, UGT8, PHF8, INSR, PSMG1, AVPR1A, LRRC1,
TMEM177, SEC16B, MAGEC2, B4GALT5, SLC39A10, FGFRL1, ATP11A, ZNF678, SPHK1, SAMD13, ACAD10, CSRNP3, OCRL, TRIB2, PNLIPRP1, SBF2, PPP2R5A, FSTL5, TARBP1, KIF16B, ZC3H14, RCN1, HMGA2, TMEM170B, MITF,
WDR44, HOPX, CRYGN, NEFL, GBE1, IRX4, FES, LYPD6, GPHRB, DIDO1, GRHL1, PLEKHH3, TMEM181, IQGAP1, SIGMAR1, OLIG2, RAP1GDS1, PKDCC, TMT1A, TAC1, SLCO6A1, IL12RB2, MYOM2, POFUT1, MGAT5B,
ST6GALNAC3, SLC10A6, ZNF423, CUL2, RBM45, EPAS1, CAV1, BICD2, TNNI3K, PRAMEF14, CACNA1E, ZNF784, IQGAP2, ANAPC1, ADAMTS6, SETBP1, ST3GAL1, UFM1, YIPF6, ISG20, GOLGA6L6, MAP2, FOXF2, RAPGEF4, FAF2,
TTF2, E2F6, SFPQ, CRISP1, PROC, DTNBP1, ACP6, ZNF579, SEMA6A, ARRDC5, TBC1D14, ARHGEF37, STXBP3, CCDC148, ZC3HC1, NCOA6, KIF26A, ADARB2, KIF3A, LMBRD1, CDYL2, NRBF2, ZFP42, TEX13A, PITX2,
IKZF1, SPRED2, S100A11, GRHL2, ARHGEF10L, BCL7B, SEMA3E, DMRTA1, CDH2, ASB8, TCF7L2, OCIAD1, PDHB, GPR12, FBXO42, TRPC4, STAC2, TMC3, LILRB1, SPATA2, ENPP5, CLEC7A, SCMH1, PARD3, SPON2,
MSN, UBIAD1, MARCO, GAR1, PRSS3, MACF1, NRIP1, KCNS2, SH3BGRL, SLC6A1, SLC25A21, GALK2, DCAF12L1, SLC4A3, DLEU7, MFSD11, COL25A1, ZNF707, CEBPG, ATP11C, INHBB, ASB3, FOXF1, DMXL1, FCAR,
GBP5, DIO1, SULF2, NINL, FARSA, GOLPH3L, MDM4, OR8B2, MAN1C1, LARP4, RREB1, CXCL2, CLPTM1L, ORMDL3, SLC47A1, RPS6KC1, LPP, DAAM1, TAB3, WDR4, NDST3, EFNA2, MUCL1, PRSS16, MAD2L1,
PHKG2, SYT10, PRKD1, ESR2, TOX, SPATA16, SALL3, AFF2, TRPS1, TSPAN33, OSTN, SLITRK1, USP31, PBX3, MAP3K2, CHRM3, HMHB1, WDR75, PGAP1, SOX8, C1QTNF7, SIM1, SCN8A, CH25H, LRRTM1,
KIAA0040, TNRC18, ATG4A, GUCY2F, MS4A15, OCA2, ATG12, ZNF407, MEIS2, PHYHD1, INPP4A, KIAA0513, DNASE1L3, PHC2, FOXN1, EPYC, UBE2E2, IRAK1BP1, GFRAL, BRD3, EPN2, GTF2H1, SLC27A6, TBC1D22B, TNMD,
BICD1, WNT5A, CLIC5, INTS10, GJB5, LRRC3B, TMEM219, CLMN, NPBWR1, XPO6, VPS8, FXYD4, MLYCD, WNT9B, SLCO4A1, FBXO11, NAALADL2, GFRA2, ZFP64, SRR, MYRIP, KLHDC4, SPANXN3, CSTF2, MBOAT1,
TRIML1, PALLD, SH3BP4, SERPINA12, FAR2, COMMD9, TRIP4, RAI2, RAB3IP, CTBP2, GATA2, IVNS1ABP, TLL1, KCNS3, ESPNL, NFXL1, PTBP2, LIMS3, RCVRN, CSMD1, ETS2, CLASP2, FLNB, NUP210, CTNNA1,
KDM2A, NPVF, TRAF3IP3, BMP15, NUDT4, N4BP1, MATN3, EPB41L1, SPSB1, TMEM156, SORT1, SHISA2, RRP7A, TCF7L1, VPS16, GLOD5, POLR3H, PHACTR1, PPP2R5B, ZNF34, HS3ST5, PPP2R1B, RIC8B, LSM6, LRP6,
CAPN11, FBXW2, ROCK1, KLHL13, PGRMC1, NLRP4, RBM47, GABRQ, RBPMS, CACNA1C, PA2G4, FBXO34, TFDP3, QTRT1, FBXO38, FLRT2, PRKCB, KLRG2, ARHGEF10, ZXDB, CPSF2, ACTB, COQ6, IER3IP1, INPP5A,
ARL4A, GBX1, ALLC, HIGD1C, SLC25A26, FEM1B, COX8C, YWHAB, NUF2, MDFI, CDK15, POLRMT, LEFTY2, DUSP22, ACSBG2, ANKRD49, SSX3, RAI14, EIF5B, COL4A6, UCHL1, TSPYL5, TNFSF15, SHROOM4, BTD,
TUBB2B, KCNRG, UBE3C, FAT3, PSMG4, EMCN, ZNF525, RIPK2, WDR48, NHLRC3, VPS13C, FAP, TMEM132D, UFSP2, TXLNB, PIAS1, ABCB9, ZNF277, CHST4, SULF1, CCM2, STS, ZNRF4, ZNF282, QKI,
TWIST2, SOD2, HAO1, CIB4, GRK5, DLG3, WFIKKN1, SPATA19, ATP10B, PI15, HDHD2, ARHGAP21, GLUD2, LONRF2, MGMT, UTRN, CMIP, FGF12, SALL4, PRICKLE2, AIMP1, CLTA, GAS7, SLC1A5, CYSLTR2,
TJP2, KRTAP5-4, HNMT, MYO18B, SYT4, DNAJA4, OPHN1, PSMD7, ANAPC4, PRDM1, RPL38, POLQ, NDST4, TGIF2LX, BUD13, TBC1D1, MLLT3, HIVEP2, MAP3K9, ARL9, FMNL3, OTOF, SLC1A1, ALG8, LNX1,
SLITRK4, DAP, SLC25A35, PMAIP1, AGTPBP1, HSP90AB1, DEGS1, GFI1B, ATXN3, OSMR, KCNE2, RNF113B, SLC22A10, APCDD1, MTHFD2L, LRIG2, SPIC, SRP72, TEX13B, BARX2, LNPEP, B3GALT1, RRAGC, TOX2, FAM9B,
CNOT6L, TCHHL1, SNTG2, SDHA, ERP29, RPTOR, TSPYL4, PILRB, ZMYM4, SORCS3, LHFPL4, EGFL6, TNS3, CMKLR1, CSK, PELI1, SCLT1, IFT52, CDC42BPA, RPH3A, RCAN2, ERC2, E2F8, SACS, LRRC36,
KITLG, KCMF1, MSLN, MCFD2, ACO1, GYPE, LSM3, LRRC27, CREB5, NDUFB4, MS4A6A, NDUFA12, GRIK3, LONRF1, PPARGC1A, BTRC, CLPTM1, MAGEB16, PRPS1, HOXA1, PRDM15, SI, TOR1AIP2, ADAMTSL3, B4GALT1,
TRIM45, TXNL1, CA5A, CDKN2C, GYPB, ADAMTS3, MYB, THUMPD3, GALR1, NBEA, RASGEF1A, GC, INPP4B, PCOLCE2, STAU2, MAGED1, TSPAN1, SERINC2, UBXN7, OXSM, TOR1B, SESN3, PPP1R7, GAB1, PSORS1C2,
DCAF12L2, PSAPL1, OR8D2, HGSNAT, TUBA3C, MPDZ, PIWIL4, FAM47C, TRAP1, STK3, GDF15, KCNA1, FXYD2, FAAH2, MEGF10, KCNN2, PEPD, KCNIP1, CETN1, MAP7D2, UTP23, INHBA, SHROOM3, FLRT1, UNC13C,
CPEB3, GUCY1A2, ETAA1, EPC2, TP53INP2, SEC61B, SYNE1, CNTNAP4, EEA1, SOX1, PDE6B, SPC24, WDR7, LSM7, SLC7A1, AP3S1, EML1, LRP8, HACE1, INPP5F, ZNF175, SVEP1, ARID1B, TRAT1, ANKRD10,
SLITRK6, BANP, TTC24, CYSLTR1, ANGPTL3, GEMIN4, ZBTB44, CLINT1, USP14, DUSP1, SLC24A3, FLI1, MPHOSPH9, DDX27, FANCL, ANAPC10, ANGPTL4, UNC5B, ATAD2B, SIK3, ASB17, DLK1, HS6ST1, IFI27L1, FBXO2,
TMEM63A, MTDH, FZD9, DYNC1I2, APBB2, TMEM63B, PTPRJ, STK17A, EID2, MLLT1, ASCL4, COL6A3, LDLRAD1, IGSF9B, SLC30A2, GLRX3, CHST8, MAGEA9, ROBO2, SNX19, DDX60L, SPINK14, FHL2, RAB6A, CAPZA1,
CETN3, SERP2, LUZP4, KCNF1, CLDN23, TAF1A, FHIT, NKX3-1, FAM107B, TRIM43B, NOTCH3, NOL11, ATP6AP2, MYCN, BCL2A1, RAB40C, HOXD1, SLITRK5, MAP3K1, NLRP11, MYO16, NDFIP1, FBXO28, CT45A3, SLC1A3,
REG3G, EBF1, MAP2K5, SLC25A31, TPTE2, FAM167A, GPR63, DCC, ATRN, MYOZ1, FLT3, PRSS53, TRAM1L1, RPL22L1, FAM184B, UBXN2B, TMEM51, NALCN, CNKSR2, MAF, MGAT4C, RASGEF1B, PPFIBP2, LOXL4, ACOX3,
PPARD, SETMAR, MAML3, DDX3X, EBF4, UBE2U, ACTR2, PRSS12, CYP2R1, RFPL4B, PSG7, PECR, CPM, C1QTNF3, PMVK, GRM8, PEX5, MAGEA8, PPP3CA, TBX15, BTBD2, SLCO5A1, IL1A, CRISPLD1, KYNU,
FH, GSTA4, KIF2C, CPNE5, TTC39B, A2ML1, HPSE2, SYK, SRPK2, WDR72, GXYLT2, ARAP2, FUNDC1, SLC9A6, MOCS1, LSM4, ITPR1, PENK, RAP1GAP, HAUS7, SBK2, LITAF, KBTBD8, WARS2, MNAT1,
MICAL2, SNED1, CEBPD, RHOBTB3, OGFOD2, IKBKB, SLC35B2, MBD5, TFAP2A, PEX7, ZNF184, CHD9, CACNA2D2, MAP3K7, ARL5C, RNF175, ZNF883, MOCS2, ZNF518B, MANF, TRAM1, BARX1, TSPAN18, BNC2, CCDC61,
VAT1L, AFAP1, TLE3, HNRNPD, NOTCH4, ZNF716, REP15, TMEM18, ACOXL, EDN2, IWS1, ACSS3, LEKR1, DPM1, SUDS3, TRAPPC1, TNFSF9, EPGN, TRIM62, MAN2A2, SYT13, SPATS1, COLEC12, NOM1, ADAM29,
FAM169A, WDR5B, CCDC9, SLC25A13, ATXN1L, FA2H, FLT1, FRMD1, TMC1, PARM1, ATXN7L1, RPS6KA3, AACS, MRGPRX1, SORBS2, TBX5, SASH1, FERD3L, ESYT2, ATP2A2, ARHGAP6, NEGR1, KRTAP20-3, TEAD1, SP3,
IBSP, CELSR1, STIM2, MAX, TMPRSS5, PWWP2B, HECW2, OSBPL9, CTAGE1, KIF12, HK3, APC, PTN, SCG3, ACTBL2, ZC3H12A, PRDM11, GPRC5B, TRIM33, TUSC3, OTOL1, NPTX1
